Organism: Homo sapiens
Source: Harmonizome dataset Pathway Commons Protein-Protein Interactions
Set type: interacting protein
Association: protein-protein associations from low-throughput or high-throughput protein-protein interaction data
Measurement: association by data aggregation

Genes (7):
SUMO1, UBD, NPC2, UBC, NHERF2, NEDD8, PEX5

Set: NUDT19
nudix (nucleoside diphosphate linked moiety X)-type motif 19.  (NCBI Entrez Gene Database, 390916)
Link: http://www.ncbi.nlm.nih.gov/gene/390916
